GO0000075 cell cycle checkpoint
Mus musculus, miEAA, miRWalk GO mature

microRNAs (4):
- mmu-miR-17-5p
- mmu-miR-124-3p
- mmu-miR-223-3p
- mmu-miR-31-5p
